Organism: Homo sapiens
Source: Gene Ontology annotations
Aspect: molecular function
Evidence codes: EXP inferred from experiment; IBA biological aspect of ancestor; IDA direct assay; IEA electronic annotation; TAS traceable author statement

Genes annotated directly (4):
- SOD1: enables, IDA PMID:12551919; IDA PMID:15544046; IDA PMID:17324120; IDA PMID:24140062; 3 more
- SOD2: enables, EXP PMID:10334867; EXP PMID:10852710; EXP PMID:11580280; IDA PMID:12551919; 7 more
- SOD3: enables, IDA PMID:12933702; IDA PMID:15761197; IDA (part of removal of superoxide radicals) PMID:15761197; TAS PMID:8034674; 2 more
- CYGB (cytoglobin): enables, IDA PMID:34930834; IEA

Complexes and other annotated entities (1):
- CCS-SOD1, oxidative stress response complex: enables, IDA PMID:30735496

GO term: superoxide dismutase activity
Catalysis of the reaction: 2 superoxide + 2 H+ = O2 + H2O2.
Identifier: GO:0004784
Synonyms: superoxide:superoxide oxidoreductase activity
Parent terms: is a antioxidant activity; is a oxidoreductase activity, acting on superoxide radicals as acceptor
